# gpr55

Organism: Homo sapiens
Source: Harmonizome dataset GeneRIF Biological Term Annotations
Set type: biological term
Association: gene-biological term associations from literature-supported statements describing functions of genes
Measurement: association by literature curation

Genes (8):
CNR1 CNR2 MAPK14 GPRASP1 GPR55 RHOA ATF2 GPR35
